Organism: Homo sapiens
Source: Harmonizome dataset PFOCR Pathway Figure Associations 2024
Set type: pathway
Association: protein-pathway associations extracted from figures in published literature
Measurement: association by literature curation

Genes (14):
ADAM17, BTG2, CD44, CD63, CD81, CD9, CXCL16, CXCR4, HGF, RHOA, SMAD2, SMAD3, SMAD4, SRC

Set: PMC10493031__F3
Schematic illustration of the CRC-derived exosome mechanisms for CRC metastasis (Pathway Figure Optical Character Recognition, )
Study: PMC10493031
Link: https://pfocr.wikipathways.org/figures/PMC10493031__F3.html
